larger
Homo sapiens, Harmonizome dataset GeneRIF Biological Term Annotations

Set type: biological term
Association: gene-biological term associations from literature-supported statements describing functions of genes
Measurement: association by literature curation

Genes (302):
ALK, MSH6, TNFSF12, PRLR, ADCY5, CFH, OXTR, VTN, SNCA, FKBP5, BARD1, DKK1, MAOA, RRM1, GATA4, APOE, MLH1, RHOC, CCR5, FGF5, HFE, ERCC4, CEACAM5, CRYGC, NOS3,
PCDH10, GSTT1, IL22, DAZ1, EDN1, GH1, SKP2, ATXN3, CHRM2, MMP9, FAS, CLDN5, BCL2, BRAF, CD14, NCR1, GAA, FTO, MLANA, COMT, MUC5B, F2R, LST1, CYP2C8, AQP1,
PMP22, ERBB2, GSTM1, TRPM1, AR, AURKA, WIF1, LPAR1, OPA1, INS, CDH17, APOC1, MBL2, MIR21, CES1, HP, LIPC, CCNE1, ABCA4, ADAMTS19, TP53, CA2, SUV39H2, ESR2, KRT19,
FCGR2A, MMP26, MIR210, ENPP1, RELN, CA1, GARIN1B, VDR, MIR143, CDKN2B-AS1, SPG11, PPARA, SOX2, LDHA, LNX1, HIF1A, CXCR1, ESR1, BRCA1, CYP3A4, POLG, MTTP, FUS, SFN, ADIPOQ,
ROCK1, ERCC1, H19, DRD2, FGFR2, PRKCZ, CRYAB, ALG6, PTGDS, YAP1, DRD5, VWF, CYP2D6, AVP, ICAM3, OXT, ERVW-1, HTR2A, SFTPC, STT3A, IGF1R, TTR, ABCB1, CYP1A1, ZNF804A,
SRSF1, CYP2C19, SDHC, CUBN, TUFT1, GRIK2, TOR1A, HTR5A, HHEX, WWC1, EGFR, CTNNB1, MTOR, EPHA2, IL13, NES, ASPA, ICAM2, CXCL8, MIR9-2, PRNP, NRG1, ASCL1, S100A7, TAF15,
FCGR3A, BSG, HTT, TRPM8, APP, DRD3, APOB, CXCR4, DUSP5, SDHD, FAAH, CXCR2, AGT, C9orf72, CCND1, AZGP1, DLG2, CGB3, ORM1, GPER1, THBS1, ASAH1, CYP2E1, NUS1, FADS1,
FGF23, TBCC, POLH, CNMD, NPPB, SERPINE1, PREP, CENPA, IGFBP3, RAD51, CYP2C9, SF3B1, CYP19A1, EMSY, CRP, ALB, IGF1, MMP2, MT1F, HEXA, FOXP3, CYP17A1, NQO1, AVPR2, ZAP70,
KCNJ15, S100A10, CDC27, H2AX, PODXL, TIMP1, RYR2, ABCA1, FGF13, MGMT, P2RX1, LDLR, UBE3A, MXRA5, EPO, RASSF1, HTR2C, BRCA2, RPGR, HSPA1A, KAT5, EWSR1, NCAM1, ERCC2, CDKN1A,
S100A6, TPH2, MSH2, STOML2, SLC8A1, HTRA1, NUPR1, JUN, EZH2, HCN2, TLR2, AZF1, SCN9A, NEDD4, SLC6A4, CTLA4, CETP, CDKN2A, CLDN2, NTRK1, APC, CD151, IL6, AMH, PDK2,
CYP3A5, MYH9, TNF, LEP, CNP, SIRT1, MTM1, APOA1, TRB, HTR1B, SHBG, MIR9-1, XPC, PRKN, AQP3, PI4KA, AQP8, MCPH1, GSTP1, SDHB, PGR, SOX11, RRM2, NOS1, SERPINB5,
MTHFR, IGF2, KRIT1, DRD4, BDNF, ITLN1, GJB2, PKD1, PTGS2, SERPINE2, MIR145, IFNG, DSP, CCR4, CCL21, FGFR3, PDLIM2, FMR1, CYP26A1, SLC6A3, NIBAN1, SCARB2, PHF8, CDKN1B, FNBP1,
OPRM1, TFF3
